Organism: Mus musculus
Source: Gene Ontology annotations
Aspect: molecular function
Evidence codes: IBA biological aspect of ancestor; IEA electronic annotation; ISO sequence orthology; ISS sequence or structural similarity

Genes annotated directly (1):
- Gamt: enables, IEA; ISS; IBA; ISO

GO term: guanidinoacetate N-methyltransferase activity
Catalysis of the reaction: S-adenosyl-L-methionine + guanidinoacetate = S-adenosyl-L-homocysteine + creatine + H+.
Identifier: GO:0030731
Parent terms: is a S-adenosylmethionine-dependent methyltransferase activity
